Set: similar
Species: Homo sapiens
Database: Harmonizome dataset GeneRIF Biological Term Annotations
Set type: biological term
Association: gene-biological term associations from literature-supported statements describing functions of genes
Measurement: association by literature curation

Genes (1350):
LMNA, STAT3, ATP2A1, OPN1SW, VIP, F5, TGFBR2, IFNG, GP6, LETM1, CLPB, ERCC4, KIF5B, NANS, CPB2, TMPRSS6, SULT1A1, NMNAT2, CAPN3, TARBP2, HSD17B2, NF2, ESR2, EIF4G2, STS,
F2R, PDX1, CRYM, TRA, DNMT1, DNA2, PLA2G2E, MAGI3, XRCC3, GFAP, KL, CRISP3, RBL1, NDUFAF3, SCGB1A1, ICAM1, NAT2, RYR2, JMJD6, FUT7, USH2A, RHD, RGN, NEWENTRY, KLK3,
GHRL, CCL3, KEAP1, TACR1, KLKB1, NCAM1, ERCC2, GIGYF2, CMPK1, ENPP2, TIPIN, SMAD7, KRT6B, MAGEA6, MMP12, SMARCA5, BBS1, S100B, PALB2, LRRK2, CCN2, KDR, SLC9A1, APOB, NABP2,
NR0B2, RAG1, DICER1, SCN5A, SALL4, PDCD1, FERMT2, EPOR, ABCA3, FBXO5, MAGEA3, TFR2, CALCA, TGFBR1, LPA, PML, PTPRC, SLC19A1, CTSB, RORA, CEBPD, CDC73, AQP1, DPAGT1, RXRA,
SMG6, PDF, HSD11B1, DCAF11, SNCA, MSN, AGTR1, PON3, LIF, PKHD1, TLR7, LEPQTL1, FCN2, SERPINB2, EPO, GJB6, KLRG1, NGB, DENND1B, MIR342, SNX1, MAP2K1, CD40, SERPINI1, XBP1,
CYP1A1, TSHR, C5AR2, PLCB3, CFTR, MIR1915, XRCC4, SCRN1, SPTA1, NAIF1, PLCB2, TRD, PPARGC1A, DNM1, BCHE, DISC1, MYH10, ADM, IL17A, MICB, CT45A1, LBP, FBXO32, CDKN1A, TYR,
GDA, SCARB1, SLC12A2, EPHA2, GSTP1, KDM4C, CYP2C8, COCH, WIF1, NCOA2, CDX2, TNNC1, SQSTM1, ANKH, CDKN2B, MDK, CHSY3, PAWR, JUN, HNRNPM, MYOD1, FGFR2, SOD1, MIP, PXDN,
CAND1, CNGB3, NR5A2, DDX54, NGF, PRSS50, EXO1, SLC34A2, IGFBP1, AGER, SKP2, MUC5B, RCAN1, CHRNA4, HBA1, FOXP1, FABP2, F2RL3, TRPV2, MAPK9, TNFRSF1A, PYCARD, OXTR, CRIPTO, HSD17B11,
CRY2, XYLT2, SLC10A2, EPAS1, DIS3, DEFB4A, DYSF, DRD1, PLAG1, THBS1, CD164, PLAUR, C8G, HNRNPD, HLA-DMB, PDIA3, DPP10, PRF1, MBL2, SYNJ1, HJV, INHBC, RAET1G, CCT6B, TCF3,
ANXA5, KRIT1, PLA2G7, ATP7B, KIF11, HM13, CD4, TLR2, PPBP, MASP1, HSPA8, FFAR2, FADS2, TLR3, CTAG1B, CHRNA7, NUP98, CCDC83, CDC45, MRC1, TREM1, NELFE, WT1, PARK7, ENDOG,
ACKR3, LEPR, WWC1, SPPL3, UGT2A3, NXF1, TAF15, HNF1A, PSD4, RECQL4, HLA-A, ADORA2A, SLC6A4, STEAP1B, PIK3CD, IBSP, SNTA1, TMEM185B, ORAI1, SREBF1, FAP, BTC, RAB34, UBE2L3, SLCO3A1,
ADH1B, PDXK, ERAP1, NELL1, COL1A2, POLM, TTK, RAP1GAP, GC, SCT, ATXN2, ASIP, TGM2, MYCN, NFE2L2, MEFV, PER3, SCARB2, MECP2, SCARF2, ABCA4, RAB40AL, BRD4, RECQL, NRG3,
TRG, CYP19A1, AKAP1, TIMP4, MYO7A, CYP2E1, APOE, INS, CDK5RAP2, MIR141, TNFRSF18, TLR4, IL7R, TAPBPL, GATA3, APOA5, DNM2, CTNNB1, OPN1LW, SPRN, ADRB2, ERG, CCM2, SOX1, ALDH1L2,
SP1, SNRPN, SFMBT1, DMBT1, RB1, BRCA2, CXCL12, MAPRE3, VDR, ABHD14A, KCNN4, DES, ROR2, SCN4A, TSKU, FUS, FYN, MYOT, LIPC, HYAL2, CUL4A, ERBB4, UBC, CRABP2, PITX3,
PHETA2, IKZF1, CASQ2, AR, CASP7, KCNQ2, DUSP5, APOA1, MIR205, TPP1, CHD3, IL3RA, GPAA1, SMARCB1, CCN3, PCBP1, SCNN1A, BCAP31, POLN, ALB, INSL3, ACD, VTN, OPN1MW, DLG2,
COL17A1, HK1, MAFA, CCND2, KRTAP10-1, TNFSF10, FECH, RDX, STK11, EFEMP1, MIR1279, STARD6, ESRP1, CAPN10, IL2RA, HFE, C4B, FZD7, PREPL, PDHB, MAPK8, NQO1, MTRR, CCL18, BRIP1,
KCND3, RPS19, ITSN1, POT1, SKIL, CHRNE, TPMT, CYP1A2, METAP1, IL23R, CCL26, RELA, CCL21, SLC12A1, IKBKG, FABP6, ATF1, GSTM1, KCNK4, NTF3, CHRNA6, B2M, RAB6C, GUCY2D, SNUPN,
PBX2, TIMP1, MAN2A1, SOCS1, EMD, PARVB, HAMP, MIR147B, SUMO3, APOA4, HPRT1, B3GNT2, ATN1, TRPC6, TET2, PCNA, GAD2, MAL2, BAK1, CALML5, CCHCR1, RHOA, ADIPQTL4, BACE1, BCL2L2,
EEF1A2, TRAF6, TP63, CYP2C19, FNDC5, VHL, ERP27, BRAF, BMP7, AMOTL1, PTPN12, MIR326, NABP1, OPN4, PRSS1, KMT2A, EP300, EDNRA, CANX, TNNT2, MCM7, IGF1, STK25, HP, ZEB1,
XIST, SCAF4, LEP, CORO1C, MSTN, BMP2, NBN, SATB1, FBLIM1, DUSP6, CHRNB2, HIF1A, ICOSLG, FGF2, AP2M1, KLK6, AKT1, FERMT1, SFTPD, POMGNT1, SYCE3, CHSY1, CD209, UMODL1, TNFSF14,
ORAI3, LIPE, KSR2, SIAH1, NRP1, PTF1A, MAPK3, STARD5, CX3CL1, PAX6, INHBA, NMNAT3, URM1, ORAI2, F2, GJB2, PTGS1, RUVBL2, PTX3, LDLR, NGLY1, KCNQ3, AFP, SLC6A19, NOS3,
THYN1, TAX1BP3, SLCO1A2, ASTL, FTH1, ADGRV1, NHEJ1, PDPN, LOXL1, CYP26A1, GSTT1, NOS2, INSR, CDC42, RAB36, MAOB, DDA1, SLCO1B1, FIP1L1, ADRB3, JAG1, CTSD, WNK3, CDKN1B, COL18A1,
PHLPP1, PHEX, ANGPTL4, TP53BP2, ADIPOR1, TRB, PGF, ZWILCH, PIK3CB, IL21, LGI1, TSLP, IFIT1, PANX1, TNF, CLU, BAG1, GAS5, HSD17B4, CTLA4, CUL1, NR1I2, ZP3, OLFML3, GCK,
XPA, G6PC1, FLT3, PTEN, PELP1, IL23A, DGKE, DNAJC11, CD46, SERPINE1, SYP, CREB3L2, MTM1, DEFB1, F7, PROC, CD28, CD34, S100A13, TRPM5, CNTF, TTR, TLR8, IFNL1, DEFA5,
FLG, ABCD1, FBXW7, OGA, CDKN1C, SNCAIP, RAC1, CD38, FXN, LHB, OGG1, NR3C2, BDNF, TARDBP, RHOC, ABCC6, TAC1, FCHO2, BCL6, DCN, TNFRSF1B, CCL19, OCRL, NANOG, MC4R,
COL1A1, GABRB3, DSG1, RPGR, IL10, MAP2K4, PSMC3, F9, TOR1A, MEF2A, MMP3, CYCS, MPO, PHETA1, SCN1A, C9orf72, CHRFAM7A, GABRE, RP2, TBP, ATP6V0D1, PSCA, CYBB, ADIPOQ, MSH6,
BDKRB1, QPCT, CIITA, PRKAG2, LRAT, YEATS4, GDF9, GSTZ1, PLK1, VAMP2, ADIPOR2, AGT, PF4, MTMR3, G6PC3, RAPGEF3, PRL, PTPN11, TNFAIP3, XIAP, INHA, FABP4, UCHL1, SLC16A10, SACS,
ENPP3, SCO2, APLP2, CLN5, CASP3, MOG, FLOT2, ABCC4, ROCK1, MICA, FGB, CDK4, SLC5A7, IMPDH1, INHBE, MIR1909, RBPJ, ERBB2, ID1, GJB1, HOXA9, MDM2, FOXO1, COPG1, IL18,
CTCFL, PLA2G6, YWHAZ, ITGB3, TERC, UNG, STARD4, CETN2, GNAS, HTT, TLR9, PIN1, HDAC8, KRAS, CNGA3, SIRPA, FCER2, SLC16A4, MNS1, PSEN2, NRG1, COG8, CALU, HEY2, SELP,
SEPTIN5, PDCD10, FLOT1, GALM, CASP14, ADRB1, PRKAA1, DSP, RXFP2, SLC2A1, FOXP3, NCOA7, FBP1, CD27, CDH1, RAB7A, MIR155, RPS14, PKP1, SPRY4, SLC3A2, SLCO1C1, GJA5, LMLN, NR0B1,
NF1, KRT16, GSTA1, SIAH2, C8A, XG, AHR, SNAP91, HLA-DPB1, AMER1, GABRG2, PRKCE, GAP43, IL15, TIMP3, CEACAM1, PAH, XDH, BGLAP, ESR1, BIRC2, VEGFA, CGAS, CCL2, TNNI3,
TGFBI, ANKS1B, SPATA13, OPA1, ERBB3, IL6, HGF, MIR21, IRF4, CRP, PSIP1, GKAP1, NEFM, SPINK1, PICK1, TAPBP, MLF1, RAG2, AMH, HLA-G, CYP2D6, ANGPT1, SHOX, MED12, SLC2A9,
GP1BA, SLCO4A1, HARBI1, SLC7A3, THRB, MUTYH, TFRC, BCR, NBR1, KDM8, APOA2, FBN1, A1BG, NISCH, GNAI2, CLCN5, APOBEC1, UBQLN2, ERCC1, CXCR3, SLC18A2, CYP3A4, ETS2, FST, MYO1C,
HMGA2, STIM1, ITGA6, HLA-DRB1, LPAR5, DOCK1, CR2, FGG, SMAD4, CXCL13, PLCH2, PHLPP2, RBL2, SGCE, IFIT2, VPS33B, RPA1, TIMELESS, MIR31, MTARC1, CFH, TGFB1, HOXA10, TP53, MIR210,
IL12A, FMO3, HSPA4, PGR, PKD2, RLBP1, TFF1, VKORC1, RBSN, CEBPB, RAD51, FTO, LETMD1, DAZL, HEY1, PARVA, TIRAP, PGK1, MUC16, GABRA1, VWF, CERT1, SIX2, IL1B, ESRRA,
CNR1, LHCGR, GH1, HTR4, SLC45A2, CD1E, NPPB, A1CF, SYK, KLHL7, RCN1, SIRT1, CCND1, MMP9, FOXP2, MERTK, ACE, GAPDH, PTGR2, MAPK1, UBE2I, MUC2, UCA1, RAP1A, VIPAS39,
SLC12A7, KAT6B, FMR1, SLC6A17, PRKAR1A, SOX3, SMN1, CPAP, HDAC1, ABL1, MAP3K8, CAMK2B, PCSK2, CCL5, ITGA4, NTRK3, CDKN2A, SRD5A2, BICD1, PRKN, CYP21A2, TYMS, KRT18, PLAAT1, DIO2,
NMBR, LPAR6, ATL1, SCARF1, FAM161A, BRCA1, ITGAM, GLP1R, IGFBP6, FLNC, FASLG, ATXN3, PLXNA3, DDR1, PTPN6, HSPB1, THAP1, LRP6, IKZF2, IL1RN, NR1D1, NMNAT1, COMT, IDE, IRF8,
PDGFRA, MIR548M, CSH1, FBXO7, INHBB, NPTX2, MMP2, PBRM1, GNAQ, GOT2, NOTCH1, PROM1, NHLRC1, ABCB1, NOP53, WRN, ZFAND2B, ENG, SEMG1, FLT1, LALBA, ABCG2, CTAG2, HTRA3, SCN10A,
CXCL8, RHCE, EZR, CLDN3, CCKAR, BIRC5, IL2, SOCS4, CLDN1, DGKB, TP53BP1, MSH2, IAPP, ARMS2, PTPRN, FADS1, MEN1, DPP9, CYP51A1, FGF23, IGFBP2, DRD5, DMD, CCR2, CACNA1C,
EDN1, HNF4A, RACK1, TREML1, CXCR4, NUP153, ARPC4, CYP1B1, F2RL1, JAM3, EIF2AK2, C3, FGFR3, TTN, SRF, CLDN7, JAZF1, PSEN1, UBE3A, KIR2DL5A, HNRNPA1, MGMT, TERT, OTOL1, CFB,
CLOCK, S100A7, UCP2, DKK3, FCGR2A, BLM, SLC37A4, MASP2, EGFR, TF, S100A4, LAMB1, GDAP1, PVR, SLC13A5, PRIM2, POU5F1, MAPK14, PDE5A, SP3, CD14, COL14A1, FOSL1, CHRNB3, CUL4B,
TRIM5, NFKB1, VCL, PRDX3, ADAMTS13, HLA-B, MTHFR, ATP6V0D2, CD40LG, CSF2, FTMT, SLC12A5, CALM2, CFI, ALK, WFDC12, FASN, AREG, TJP2, NPM2, GPRASP1, SHANK3, GSTO1, DNMT3B, ISCU,
VEGFC, JAK2, SLC7A5, GGT2P, BAMBI, TOP2A, AHSG, SSBP1, PARVG, KLK1, SECISBP2, ARID1B, STAT1, DRD3, SLC7A8, CD3G, PDGFA, FOLH1, ABCC2, COL12A1, IL4I1, RUVBL1, ARNT, OBSCN, SERPINA10,
MIR145, TMEM185A, EZH2, F12, CYP2A13, MYH14, MYOC, CRYBA1, CASR, PTGS2, UCP1, EIF5A2, SRA1, AVPR2, APCS, MET, HBEGF, NPC2, HNF1B, C2, TSPYL1, PATL1, NDP, CRTC1, HSPBP1,
PLXNB3, UBE2G2, KNG1, HAVCR2, NUCB2, MAPT, SERPINA5, ITGAV, ANO6, IGF2R, BMP4, PARP1, KITLG, HLA-DQB1, ADAMTS20, BAP1, GDF5, MYC, SHH, GNB1, COL2A1, PAX8, NPY2R, F8, RET,
TGFB3, PRNP, ANK1, PRTFDC1, NMB, ARHGAP20, SLC2A4, PRTN3, ITGA5, ATR, AQP4, MECOM, RHO, PROM2, RINT1, EMSY, S100A6, INO80C, PACSIN2, PMP22, MLH1, SELENOP, AMOT, YY1, CLN3,
APLN, IDH1, RAMP1, FGF1, PARG, APP, HTRA1, CDKN2C, TSC2, ABCA1, NRN1, PLAU, RSAD2, FLCN, HDGFL3, ARID1A, TP73, FER1L4, SLC36A4, MAP2K2, SURF1, RBPJL, PRSS8, ROS1, CTCF,
UGT2A1, PCDH15, NAT1, IL24, DCK, SCN9A, PCSK9, SPRY1, CD99, UBTD2, ST2, ATP2B1, CYBA, UGT2B17, MAOA, SLC4A1, IGF2, ASPM, IL12B, EPB41L3, ITGA2, HSPD1, PHF1, SNCB, NODAL,
TTLL5, SLC12A4, LCAT, SLC5A4, CNN1, SPARC, NFKBIA, PTCH1, CLEC4M, AHCY, MTMR2, LMO4, CCR5, LYNX1, ALPL, OFD1, PIK3CG, RTN4, RPA2, BCL2, BAZ1A, NAMPT, BCL2A1, PON1, ASPA,
RUNX1, NPM1, CYP2B6, KIT, PTH2R, C8B, LMNB1, GPR85, FGA, PIK3CA, CAMP, CCL17, PEX19, KLRA1P, GPHN, REN, POU5F1B, CYP2C9, GBA1, AP1M2, ITSN2, TNFSF11, MAML2, HLA-DPA1, MBNL1,
PROS1, RPE65, GMFG, POMC, ENO2, FOS, THPO, SLC12A3, SPTB, SLC6A3, EFNB1, GALC, CLCN3, YY2, FABP3, NEDD8, ANO1, DIP2C, GRN, CAMLG, QTGAL, GABRA2, JPH3, SLC6A15, SLC12A6,
MBP, GUCA1A, MAPRE1, LHX4, HRAS, NOX4, CCT7, RCAN2, MTARC2, ETS1, PCBD1, BAX, AKR1C2, NRN1L, CD63, MFGE8, CSNK1A1, CTNNBIP1, UGT1A1, SLC36A1, SMC1A, CCL11, MYH9, UGT2A2, IGFBP7,
UBQLN1, FPR1, PDGFB, MUC5AC, GPR17, TAS2R38, CHEK2, RETN, A2M, ELAPOR2, MUC1, MAPKAPK3, IL7, CELF1, POU3F4, DACH1, NPY, ALCAM, B4GALNT4, KCNJ9, DRD2, TNFRSF11B, SCPEP1, STEAP2, UCP3
